Organism: Mus musculus
Source: Mouse Genome Informatics, Mammalian Phenotype annotations of single-gene genotypes

Genes whose perturbation gives this phenotype (104):
- Abca3 (ATP-binding cassette, sub-family A member 3): Abca3<tm1Frm>/Abca3<tm1Frm> PMID:17142808; Abca3<tm1Holz>/Abca3<tm1Holz> PMID:17577581
- Aqp1 (aquaporin 1): Aqp1<tm1Ask>/Aqp1<tm1Ask> PMID:9468475
- Aqp2 (aquaporin 2): Aqp2<cph>/Aqp2<cph> PMID:16641094
- Asah1 (N-acylsphingosine amidohydrolase 1): Asah1<tm1Medin>/Asah1<tm1Medin> PMID:23681708
- Asl (argininosuccinate lyase): Asl<tm1Wjc>/Asl<tm1Wjc> PMID:12559843
- Aspa (aspartoacylase): Aspa<nur7>/Aspa<nur7> PMID:12955145; Aspa<tm1Mata>/Aspa<tm1Mata> PMID:10894262
- Asxl2 (ASXL transcriptional regulator 2): Asxl2<Gt(AQ0356)Wtsi>/Asxl2<Gt(AQ0356)Wtsi> PMID:19270745
- Atp2a2 (ATPase, Ca++ transporting, cardiac muscle, slow twitch 2): Atp2a2<tm1Ges>/Atp2a2<+> PMID:11389134
- Atp2b2 (ATPase, Ca++ transporting, plasma membrane 2): Atp2b2<dfw-2J>/Atp2b2<dfw-2J> PMID:9325047
- Atp7a (ATPase, copper transporting, alpha polypeptide): Atp7a<Mo-blo>/Y PMID:1115218; Atp7a<Mo-blo>/Atp7a<+> PMID:1115218
- Atxn1l (ataxin 1-like): Atxn1l<tm2.1Hzo>/Atxn1l<tm2.1Hzo> PMID:22014525
- Bicc1 (BicC family RNA binding protein 1): Bicc1<jcpk-bpk>/Bicc1<jcpk-bpk> PMID:8341011
- Btd (biotinidase): Btd<tm1Bwol>/Btd<tm1Bwol> PMID:21051254
- Cacna2d2 (calcium channel, voltage-dependent, alpha 2/delta subunit 2): Cacna2d2<du-td>/Cacna2d2<du-td>
- Cacnb4 (calcium channel, voltage-dependent, beta 4 subunit): Cacnb4<lh-3J>/Cacnb4<lh-3J>; Cacnb4<lh>/Cacnb4<lh>
- Casr (calcium-sensing receptor): Casr<tm1Ces>/Casr<tm1Ces> PMID:7493018
- Cc2d2a (coiled-coil and C2 domain containing 2A): Cc2d2a<tm1Asw>/Cc2d2a<tm1Asw> PMID:24947469
- Cebpa (CCAAT/enhancer binding protein alpha): Cebpa<tm1Gjd>/Cebpa<tm1Gjd> PMID:7652557; Cebpa<tm1Kgx>/Cebpa<tm1Kgx> PMID:8798745
- Chd2 (chromodomain helicase DNA binding protein 2): Chd2<Gt(RRBO46)Byg>/Chd2<Gt(RRBO46)Byg> PMID:19137022; Chd2<Gt(RRBO46)Byg>/Chd2<+> PMID:16810678
- Cisd2 (CDGSH iron sulfur domain 2): Cisd2<Gt(XS0445)Wtsi>/Cisd2<Gt(XS0445)Wtsi> PMID:22343142
- Clic5 (chloride intracellular channel 5): Clic5<jbg>/Clic5<jbg> PMID:20357015
- cod (cerebellar outflow degeneration): cod/cod
- Col10a1 (collagen, type X, alpha 1): Col10a1<tm1Bhr>/Col10a1<tm1Bhr> PMID:10811836
- Col19a1 (collagen, type XIX, alpha 1): Col19a1<tm2Rmz>/Col19a1<tm2Rmz> PMID:15302855
- Col4a3 (collagen, type IV, alpha 3): Col4a3<tm1Jhm>/Col4a3<tm1Jhm> PMID:8947561
- Cpe (carboxypeptidase E): Cpe<tm1Yplo>/Cpe<tm1Yplo> PMID:15358678
- Ctnnb1 (catenin beta 1): Ctnnb1<tm1(Nfkbia)Rsu>/Ctnnb1<+> PMID:11585809
- Cys1 (cystin 1): Cys1<cpk>/Cys1<cpk> PMID:7062441; Cys1<cpk>/Cys1<cpk> PMID:6624875; Cys1<cpk>/Cys1<cpk> PMID:4032601
- Dbt (dihydrolipoamide branched chain transacylase E2): Dbt<tm1Geh>/Dbt<tm1Geh> PMID:16579849
- Decr1 (2,4-dienoyl CoA reductase 1, mitochondrial): Decr1<tm1Jkh>/Decr1<tm1Jkh> PMID:19578400
- Des (desmin): Des<tm1Cap>/Des<tm1Cap> PMID:8794866
- Dnajc5 (DnaJ heat shock protein family (Hsp40) member C5): Dnajc5<tm1Sud>/Dnajc5<tm1Sud> PMID:15091340
- Elf3 (E74-like factor 3): Elf3<tm1Pjh>/Elf3<tm1Pjh> PMID:11984530
- Elovl4 (ELOVL fatty acid elongase 4): Elovl4<tm1Wked>/Elovl4<tm1Wked> PMID:17356513
- Epcam (epithelial cell adhesion molecule): Epcam<tm1.2Msiv>/Epcam<tm1.2Msiv> PMID:24337010
- Epha3 (Eph receptor A3): Epha3<tm1Abn>/Epha3<tm1Abn> PMID:17046737
- F5 (coagulation factor V): F5<tm2Dgi>/F5<tm2Dgi> PMID:11110695
- Foxp3 (forkhead box P3): Foxp3<sf>/Y PMID:2320565
- Gcdh (glutaryl-Coenzyme A dehydrogenase): Gcdh<tm1Dmk>/Gcdh<tm1Dmk> PMID:28545977
- Gfus (GDP-L-fucose synthase): Gfus<tm1Jbl>/Gfus<tm1Jbl> PMID:12186857
- Gnasas1 (GNAS antisense RNA 1): Gnasas1<tm1Jop>/Gnasas1<+> PMID:16462745
- Golm1 (golgi membrane protein 1): Golm1<Gt(KST273)Byg>/Golm1<Gt(KST273)Byg> PMID:18830387
- Gria2 (glutamate receptor, ionotropic, AMPA2 (alpha 2)): Gria2<tm2Rsp>/Gria2<tm2Rsp> PMID:10195181
- Grid2 (glutamate receptor, ionotropic, delta 2): Grid2<ho-Btlr>/Grid2<ho-Btlr>
- Hacd2 (3-hydroxyacyl-CoA dehydratase 2): Hacd2<tm1a(EUCOMM)Hmgu>/Hacd2<tm1a(EUCOMM)Hmgu> PMID:36693621
- Hdac2 (histone deacetylase 2): Hdac2<Gt(W035F03)Joe>/Hdac2<Gt(W035F03)Joe> PMID:17322895
- Hexb (hexosaminidase B): Hexb<tm1Grv>/Hexb<tm1Grv> PMID:8789434
- Hmgb1 (high mobility group box 1): Hmgb1<tm1Meb>/Hmgb1<tm1Meb> PMID:10391216
- Hmgcs2 (3-hydroxy-3-methylglutaryl-Coenzyme A synthase 2): Hmgcs2<em1(IMPC)Tcp>/Hmgcs2<em1(IMPC)Tcp> PMID:35421611
- Hpdl (4-hydroxyphenylpyruvate dioxygenase-like): Hpdl<em1Jgg>/Hpdl<em1Jgg> PMID:33188300
- Hsd17b4 (hydroxysteroid (17-beta) dehydrogenase 4): Hsd17b4<tm1Baes>/Hsd17b4<tm1Baes> PMID:23777740
- Htra2 (HtrA serine peptidase 2): Htra2<tm1.2Hohj>/Htra2<tm1.2Hohj> PMID:25531304
- Ifnar1 (interferon (alpha and beta) receptor 1): Ifnar1<tm1Agt>/Ifnar1<tm1Agt> PMID:9696838
- Inppl1 (inositol polyphosphate phosphatase-like 1): Phox2a/Inppl1<tm1Ssch>/Phox2a/Inppl1<tm1Ssch> PMID:11343120
- Jam3 (junction adhesion molecule 3): Jam3<tm1Rha>/Jam3<tm1Rha> PMID:23029139
- Lactb2 (lactamase, beta 2): Lactb2<Tg(Igh-Meis1)2770Amb>/Lactb2<Tg(Igh-Meis1)2770Amb> PMID:12374767
- Lama4 (laminin, alpha 4): Lama4<tm1Ktry>/Lama4<tm1Ktry> PMID:11809810
- Lamb2 (laminin, beta 2): Lamb2<tm1Jrs>/Lamb2<tm1Jrs> PMID:10531444
- Lrig2 (leucine-rich repeats and immunoglobulin-like domains 2): Lrig2<tm1.1Hhed>/Lrig2<tm1.1Hhed> PMID:24023893
- Map1b (microtubule-associated protein 1B): Map1b<tm1Rak>/Map1b<+> PMID:8577753
- Mboat7 (membrane bound O-acyltransferase domain containing 7): Mboat7<tm1a(KOMP)Wtsi>/Mboat7<tm1a(KOMP)Wtsi> PMID:23472195
- Mc2r (melanocortin 2 receptor): Mc2r<tm1Dchi>/Mc2r<tm1Dchi> PMID:17989225
- Mcoln1 (mucolipin 1): Mcoln1<tm1Sasl>/Mcoln1<tm1Sasl> PMID:17924347
- Mecp2 (methyl CpG binding protein 2): Mecp2<tm1Pplt>/0 PMID:16467389; Mecp2<tm1Pplt>/Y PMID:16467389; Mecp2<tm1.1Jae>/Y PMID:16446138; 3 more
- Mex3a (mex3 RNA binding family member A): Mex3a<tm1.1(KOMP)Vlcg>/Mex3a<tm1.1(KOMP)Vlcg> PMID:32052574
- Mn1 (Mn1 proto-oncogene, transcriptional regulator): Mn1<tm1Ecz>/Mn1<tm1Ecz> PMID:15870292
- Mrpl3 (mitochondrial ribosomal protein L3): Mrpl3<dcr>/Mrpl3<dcr> PMID:21217823
- Ndufs4 (NADH:ubiquinone oxidoreductase core subunit S4): Ndufs4<tm1.1Rpa>/Ndufs4<tm1.1Rpa> PMID:18396137; Ndufs4<tm1.1Rpa>/Ndufs4<tm1.1Rpa> PMID:20534480; Ndufs4<tm1.1Rpa>/Ndufs4<tm1.1Rpa> PMID:22653057
- Nfkb1 (nuclear factor of kappa light polypeptide gene enhancer in B cells 1, p105): Nfkb1<tm1Brv>/Nfkb1<tm1Brv> PMID:9529315
- Nphp3 (nephronophthisis 3 (adolescent)): Nphp3<pcy>/Nphp3<pcy> PMID:3712587
- Nt5e (5' nucleotidase, ecto): Nt5e<tm1Lft>/Nt5e<tm1Lft> PMID:15583013
- nur23: nur23/nur23 PMID:12955145
- Oat (ornithine aminotransferase): Oat<tm1Dva>/Oat<tm1Dva> PMID:7550347
- Pck1 (phosphoenolpyruvate carboxykinase 1, cytosolic): Pck1<tm1.2Mgn>/Pck1<tm1.2Mgn> PMID:10938127
- Pdpn (podoplanin): Pdpn<tm1Mcws>/Pdpn<tm1Mcws> PMID:12654292
- Phox2a (paired-like homeobox 2a): Phox2a/Inppl1<tm1Ssch>/Phox2a/Inppl1<tm1Ssch> PMID:11343120
- Pou2f2 (POU domain, class 2, transcription factor 2): Pou2f2<tm1Bal>/Pou2f2<tm1Bal> PMID:8096198
- Ppp1r3b (protein phosphatase 1, regulatory subunit 3B): Ppp1r3b<tm1.1Arte>/Ppp1r3b<tm1.1Arte> PMID:19275933
- Prf1 (perforin 1 (pore forming protein)): Prf1<tm1Sdz>/Prf1<tm1Sdz> PMID:23160464
- Prop1 (paired like homeodomain factor 1): Prop1<tm1Sac>/Prop1<tm1Sac> PMID:15459176
- Ptger4 (prostaglandin E receptor 4 (subtype EP4)): Ptger4<tm1Sna>/Ptger4<tm1Sna> PMID:9600059
- Ptges3 (prostaglandin E synthase 3): Ptges3<Gt(RST271)Byg>/Ptges3<Gt(RST271)Byg> PMID:17000766; Ptges3<Gt(W069F07)Wrst>/Ptges3<Gt(W069F07)Wrst> PMID:17000766
- Rab27a (RAB27A, member RAS oncogene family): Rab27a<ash>/Rab27a<ash> PMID:23160464
- Rb1 (RB transcriptional corepressor 1): Rb1<tm1.1Jyjw>/Rb1<tm1.1Jyjw> PMID:12360286; Rb1<tm1Jyjw>/Rb1<tm1Jyjw> PMID:12360286; Rb1<tm1Jyjw>/Rb1<+> PMID:12360286; 1 more
- Rsph9 (radial spoke head 9 homolog (Chlamydomonas)): Rsph9<em1Jwji>/Rsph9<em1Jwji> PMID:32709945
- Scn3a (sodium channel, voltage-gated, type III, alpha): Scn3a<Gt(OST52130)Lex>/Scn3a<Gt(OST52130)Lex>
- Scnn1g (sodium channel, nonvoltage-gated 1 gamma): Scnn1g<tm1Bhk>/Scnn1g<tm1Bhk> PMID:9788978
- Sirt1 (sirtuin 1): Sirt1<tm1Mcby>/Sirt1<tm1Mcby> PMID:28273169
- Slc19a3 (solute carrier family 19, member 3): Slc19a3<tm1Said>/Slc19a3<tm1Said> PMID:19879271
- Slc23a1 (solute carrier family 23 (nucleobase transporters), member 1): Slc23a1<tm1Mlev>/Slc23a1<+> PMID:20200446; Slc23a1<tm1Mlev>/Slc23a1<tm1Mlev> PMID:20200446
- Slc34a1 (solute carrier family 34 (sodium phosphate), member 1): Slc34a1<tm1Hten>/Slc34a1<tm1Hten> PMID:9560283
- Slc38a3 (solute carrier family 38, member 3): Slc38a3<m1Ingm>/Slc38a3<m1Ingm> PMID:26490457
- Slc6a9 (solute carrier family 6 (neurotransmitter transporter, glycine), member 9): Slc6a9<tm1Betz>/Slc6a9<tm1Betz> PMID:14622582
- Smad3 (SMAD family member 3): Smad3<tm1Par>/Smad3<tm1Par> PMID:9753318
- Smpd1 (sphingomyelin phosphodiesterase 1, acid lysosomal): Smpd1<tm1Esc>/Smpd1<tm1Esc> PMID:7670466
- Socs7 (suppressor of cytokine signaling 7): Socs7<tm1Wsa>/Socs7<tm1Wsa> PMID:15494444
- Stx11 (syntaxin 11): Stx11<tm1.2Ics>/Stx11<tm1.2Ics> PMID:23160464
- Timp3 (tissue inhibitor of metalloproteinase 3): Timp3<tm1Rkho>/Timp3<tm1Rkho> PMID:11560951
- Tnni3 (troponin I, cardiac 3): Tnni3<tm1Jww>/Tnni3<tm1Jww> PMID:9915769
- Trim54 (tripartite motif-containing 54): Trim54<tm1Eno>/Trim54<tm1Eno> PMID:17360532
- Trp53 (transformation related protein 53): Trp53<tm1Ldo>/Trp53<+> PMID:11780111
- Ugt1a2 (UDP glucuronosyltransferase 1 family, polypeptide A2): Ugt1<tm1.1Afmu>/Ugt1<tm1.1Afmu> PMID:25062689
- Vegfa (vascular endothelial growth factor A): Vegfa<tm1Pec>/Vegfa<tm1Pec> PMID:10229225
- Xic (X chromosome inactivation center): cg/cg

Phenotype: lethargy
mild impairment of consciousness resulting in reduced alertness and awareness and/or sluggish behavior or inactivity; can be due to generalized brain dysfunction
Identifier: MP:0005202
Synonyms: languor; listlessness; torpidity; torpor
Parent terms: is a decreased alertness; is a hypoactivity
